Organism: Homo sapiens
Source: MSigDB 2026.2.Hs, GO biological process

Members (6):
NOD1 RIPK2 SLC15A4 SLC46A2 TNFAIP3 XIAP

Set: GOBP_NUCLEOTIDE_BINDING_OLIGOMERIZATION_DOMAIN_CONTAINING_1_SIGNALING_PATHWAY
nucleotide-binding oligomerization domain containing 1 signaling pathway
Exact source: GO:0070427
